Organism: Homo sapiens
Source: miEAA, NPInter mature

microRNAs (22):
- hsa-miR-106a-3p
- hsa-miR-106b-3p
- hsa-miR-1224-3p
- hsa-miR-127-5p
- hsa-miR-1298-5p
- hsa-miR-142-3p
- hsa-miR-154-3p
- hsa-miR-184
- hsa-miR-20b-3p
- hsa-miR-21-3p
- hsa-miR-219a-5p
- hsa-miR-31-5p
- hsa-miR-346
- hsa-miR-382-5p
- hsa-miR-4782-5p
- hsa-miR-488-3p
- hsa-miR-519d-3p
- hsa-miR-526b-3p
- hsa-miR-5590-3p
- hsa-miR-590-3p
- hsa-miR-758-3p
- hsa-miR-93-3p

microRNA set: NONHSAG053896
